Organism: Mus musculus
Source: Alliance of Genome Resources curated wild-type expression (part 1 of 2)
Aspect: anatomical structure

Genes expressed here (475):
- Erg: (TS28, immunohistochemistry) PMID:21060730
- Fbln1: (TS15, immunohistochemistry) PMID:16691565; (TS17, RNA in situ) PMID:8850569
- Ryr2: (TS28, western) PMID:11860456
- Syne2: (TS28, immunohistochemistry) PMID:38569934
- Notch2: (TS22, immunohistochemistry) PMID:18330927; (TS28, RT-PCR) PMID:19020777
- Fmod: (TS22, immunohistochemistry) PMID:24272803; (TS17, immunohistochemistry) PMID:24272803
- Yap1: (TS17, immunohistochemistry) PMID:19004856
- Pomt1: (TS28, immunohistochemistry) PMID:17456771
- Bmpr1a: (TS14, RNA in situ) PMID:19393343; (TS21, immunohistochemistry) PMID:25300579
- Map3k5: (TS13, RNA in situ) PMID:17602894
- Sp4: (TS20, RNA in situ) PMID:8660867
- Dmpk: (TS22, RNA in situ) PMID:15598648; (TS17, immunohistochemistry) PMID:18729234; 4 more
- Naca: (TS20, RNA in situ) PMID:21071677; (TS28, RNA in situ) PMID:21071677; 1 more
- Macrod2: (TS24, RNA in situ) PMID:17586838
- Pam16: (TS20, immunohistochemistry) PMID:12704206; (TS22, immunohistochemistry) PMID:12704206; 2 more
- Kcnq1: (TS15, RNA in situ) PMID:11557234; (TS24, RNA in situ) PMID:11557234
- Myh7: (TS23, RNA in situ) PMID:23314057; (TS21, immunohistochemistry) PMID:12629673; 1 more
- Actc1: (TS13, immunohistochemistry) PMID:18400219; (TS22, RNA in situ) PMID:1723680; 17 more
- Pdgfa: (TS28, knock-in reporter) PMID:25166724
- Ankrd1: (TS17, RNA in situ) PMID:9278441; (TS20, RNA in situ) PMID:9278441; 4 more
- Lamb1: (TS20, RNA in situ) PMID:8359228
- Rbm24: (TS19, immunohistochemistry) PMID:25217815
- Ackr3: (TS17, RNA in situ) PMID:21246655
- Bmp2: (TS20, RNA in situ) PMID:15162503; (TS17, RNA in situ) PMID:2226202; 1 more
- Pabpc1 (poly(A) binding protein, cytoplasmic 1): (TS27, immunohistochemistry) PMID:28653618
- Gata4: (TS20, knock-in reporter) PMID:30530745; (TS15, immunohistochemistry) PMID:24474767; 5 more
- Serpina5 (serine (or cysteine) peptidase inhibitor, clade A, member 5): (TS15, immunohistochemistry) PMID:20229239; (TS19, immunohistochemistry) PMID:20229239
- Vegfa: (TS15, knock-in reporter) PMID:10433823; (TS15, immunohistochemistry) PMID:15459110; 7 more
- Lclat1: (TS22, RNA in situ) PMID:20503378
- Bmp4: (TS15, RNA in situ) PMID:7579524; (TS13, RNA in situ) PMID:7579524
- Myl2: (TS17, immunohistochemistry) PMID:7477377; (TS21, immunohistochemistry) PMID:12629673
- Vcl: (TS28, immunohistochemistry) PMID:23266827
- Jup: (TS28, immunohistochemistry) PMID:20093627; (TS28, immunohistochemistry) PMID:8821035
- Ror2: (TS21, RNA in situ) PMID:11429290
- Lyve1: (TS17, immunohistochemistry) PMID:15162517; (TS21, immunohistochemistry) PMID:18816838; 3 more
- Ror1: (TS21, RNA in situ) PMID:11429290
- Cdk9: (TS25, immunohistochemistry) PMID:17459355
- Myoz1: (TS23, RNA in situ) PMID:17904117
- Ttn (titin): (TS13, immunohistochemistry) PMID:24500875; (TS23, RNA in situ) PMID:10607827; 4 more
- Col3a1: (TS26, immunohistochemistry) PMID:17029294; (TS25, RNA in situ) PMID:18816857
- Mmp2: (TS15, immunohistochemistry) PMID:16691565; (TS28, northern) PMID:1373140
- Adamts1: (TS15, immunohistochemistry) PMID:16691565
- Casz1: (TS15, knock-in reporter) PMID:25190801
- Synpo2l: (TS28, immunohistochemistry) PMID:20215401; (TS25, immunohistochemistry) PMID:21948713; 1 more
- Pomt2: (TS28, immunohistochemistry) PMID:17456771
- Cblc: (TS28, RNA in situ) PMID:11162497
- Smad1: (TS21, immunohistochemistry) PMID:25300579; (TS16, immunohistochemistry) PMID:25428115; 2 more
- Myc: (TS17, immunohistochemistry) PMID:30642836
- Sik1: (TS12, RNA in situ) PMID:7893599
- Ppp2r5c: (TS24, immunohistochemistry) PMID:24425002; (TS16, immunohistochemistry) PMID:24425002
- S100a1: (TS12, RNA in situ) PMID:11108964
- Col6a2: (TS21, immunohistochemistry) PMID:9520112; (TS19, RNA in situ) PMID:9520112
- Atp1b1: (TS23, RNA in situ) PMID:21267068
- Plagl1: (TS15, RNA in situ) PMID:14745959
- Myh4: (TS28, RT-PCR) PMID:12547197
- Myl4: (TS13, RNA in situ) PMID:11245568; (TS13, RNA in situ) PMID:2211821; 1 more
- Brk1: (TS28, knock-in reporter) PMID:20861187
- Foxf1: (TS28, RT-PCR) PMID:19020777
- Cdkn1b: (TS15, immunohistochemistry) PMID:11218061; (TS23, immunohistochemistry) PMID:11218061; 5 more
- Ccnd3: (TS12, RNA in situ) PMID:9603423
- Adam17: (TS24, immunohistochemistry) PMID:14499647
- Smad5: (TS24, immunohistochemistry) PMID:15376321; (TS14, immunohistochemistry) PMID:25428115; 2 more
- Myo18a: (TS28, western) PMID:33378124
- Smarca2 (SWI/SNF related BAF chromatin remodeling complex subunit ATPase 2): (TS14, immunohistochemistry) PMID:11231080
- Sall1: (TS21, RNA in situ) PMID:11231076; (TS19, knock-in reporter) PMID:16790473
- Lamc1: (TS20, RNA in situ) PMID:8359228
- Itgb5: (TS27, RNA in situ) PMID:11936189; (TS23, RNA in situ) PMID:11936189; 4 more
- Hjv: (TS25, RNA in situ) PMID:14985445; (TS22, RNA in situ) PMID:14985445; 1 more
- Hmga2: (TS15, RNA in situ) PMID:9824208
- Wt1: (TS20, immunohistochemistry) PMID:14517255
- Sod2: (TS26, immunohistochemistry) PMID:21710439; (TS21, RNA in situ) PMID:21710439; 10 more
- Plp1: (TS21, immunohistochemistry) PMID:15139298
- Ltbp2: (TS23, immunohistochemistry) PMID:19361779
- Fgfr1 (fibroblast growth factor receptor 1): (TS24, RNA in situ) PMID:1315677; (TS20, RNA in situ) PMID:1315677
- Ager: (TS24, immunohistochemistry) PMID:19679874
- Gpx3: (TS23, RNA in situ) PMID:21948268; (TS21, RNA in situ) PMID:21948268; 10 more
- Igf2os: (TS26, northern) PMID:8398118
- Nog: (TS14, RNA in situ) PMID:19393343; (TS13, knock-in reporter) PMID:17218603
- Crip2: (TS28, immunohistochemistry) PMID:21601656; (TS19, immunohistochemistry) PMID:21601656; 1 more
- Myzap: (TS28, immunohistochemistry) PMID:20093627; (TS28, RNA in situ) PMID:20093627
- Tgfb1i1: (TS24, RNA in situ) PMID:11437454
- Mir1a-1: (TS28, RNA in situ) PMID:21643937; (TS22, RNA in situ) PMID:21643937
- Sorl1: (TS19, RNA in situ) PMID:9510025
- Slc2a1: (TS22, immunohistochemistry) PMID:36662623
- Ano5: (TS28, immunohistochemistry) PMID:17418107
- Colec11: (TS21, immunohistochemistry) PMID:21258343
- Hopx: (TS15, immunohistochemistry) PMID:14516659; (TS23, immunohistochemistry) PMID:14516659; 7 more
- Gja1 (gap junction protein, alpha 1): (TS28, immunohistochemistry) PMID:28827800; (TS28, immunohistochemistry) PMID:16538658; 1 more
- Tgm2 (transglutaminase 2, C polypeptide): (TS27, immunohistochemistry) PMID:23896968; (TS20, immunohistochemistry) PMID:23896968; 3 more
- Rabgap1l (RAB GTPase activating protein 1-like): (TS22, knock-in reporter) PMID:10585558
- Fbn2: (TS21, RNA in situ) PMID:7744963; (TS17, RNA in situ) PMID:7744963
- Rasl10b: (TS28, knock-in reporter) PMID:17984325
- Krit1: (TS28, RNA in situ) PMID:12204286; (TS20, RNA in situ) PMID:12204286; 7 more
- Setdb1: (TS25, immunohistochemistry) PMID:22110129
- H19: (TS20, RNA in situ) PMID:31678627
- Sgca: (TS25, RT-PCR) PMID:25091331; (TS25, RNA in situ) PMID:25091331; 11 more
- Tbx18: (TS20, knock-in reporter) PMID:22984617; (TS20, knock-in reporter) PMID:24016759; 6 more
- Sema3c: (TS19, RNA in situ) PMID:23555309
- Cripto (cripto, EGF-CFC family member): (TS13, RNA in situ) PMID:7881126; (TS15, RNA in situ) PMID:7881126
- Bmpr2: (TS17, RNA in situ) PMID:19393343
- Gpc1: (TS21, immunohistochemistry) PMID:9438425
- Rbp1: (TS13, immunohistochemistry) PMID:2170099
- Pygm: (TS23, RNA in situ) PMID:21267068
- Tln1: (TS14, immunohistochemistry) PMID:23266827; (TS28, immunohistochemistry) PMID:23266827
- Ptprc: (TS18, immunohistochemistry) PMID:22753134
- Sgpl1: (TS20, immunohistochemistry) PMID:23041657; (TS23, immunohistochemistry) PMID:23041657
- Smpx: (TS15, RNA in situ) PMID:15459098
- Erbb4: (TS17, RNA in situ) PMID:7477375; (TS26, RNA in situ) PMID:9342050; 2 more
- Tcap: (TS28, immunohistochemistry) PMID:38569934
- Mmp14: (TS20, RNA in situ) PMID:9325265
- Gli1: (TS28, RT-PCR) PMID:19020777
- Lhx9: (TS19, immunohistochemistry) PMID:18577233; (TS20, immunohistochemistry) PMID:18577233
- Mir503hg: (TS15, RNA in situ) PMID:36929003
- Atoh8: (TS20, RNA in situ) PMID:16937370
- Mir125b-2: (TS22, RNA in situ) PMID:21643937
- Tbx5: (TS15, RNA in situ) PMID:15459098; (TS15, RNA in situ) PMID:14550786
- Pdgfc: (TS20, immunohistochemistry) PMID:11744381
- Cnbp: (TS27, immunohistochemistry) PMID:17335846
- Actn2: (TS15, immunohistochemistry) PMID:14657235; (TS12, immunohistochemistry) PMID:14657235; 8 more
- S1pr1: (TS20, immunohistochemistry) PMID:21668976; (TS17, immunohistochemistry) PMID:21668976
- Fermt2: (TS21, RNA in situ) PMID:16876785
- Fadd (Fas associated via death domain): (TS19, RNA in situ) PMID:9506948
- Lox: (TS19, RNA in situ) PMID:12524683
- Qsox1: (TS24, immunohistochemistry) PMID:18034316; (TS27, immunohistochemistry) PMID:18034316; 1 more
- Nsun2: (TS15, RNA in situ) PMID:23816522
- Hif1a: (TS15, RNA in situ) PMID:9545558; (TS19, immunohistochemistry) PMID:36662623; 3 more
- Vcam1: (TS13, immunohistochemistry) PMID:7539357; (TS15, immunohistochemistry) PMID:12021259
- Tgfb2: (TS19, RNA in situ) PMID:12815630; (TS15, RNA in situ) PMID:7485998; 6 more
- Atxn3: (TS24, immunohistochemistry) PMID:15233999; (TS28, immunohistochemistry) PMID:15233999
- Nt5c3: (TS24, immunohistochemistry) PMID:11180800; (TS21, RNA in situ) PMID:11180800
- Cited2: (TS12, RNA in situ) PMID:9533950
- Snrk: (TS20, RNA in situ) PMID:12234663
- Fgfrl1: (TS23, RNA in situ) PMID:17904117
- Atp2a2: (TS19, immunohistochemistry) PMID:12629673; (TS20, immunohistochemistry) PMID:12629673; 5 more
- Gjc1: (TS15, knock-in reporter) PMID:26916723; (TS13, knock-in reporter) PMID:10903175; 5 more
- Popdc1: (TS28, immunohistochemistry) PMID:16538658; (TS25, immunohistochemistry) PMID:16538658
- Bmp10: (TS17, immunohistochemistry) PMID:29444209; (TS19, immunohistochemistry) PMID:29444209
- Ckm: (TS23, RNA in situ) PMID:1668275
- Tpm1: (TS15, immunohistochemistry) PMID:26932671; (TS20, immunohistochemistry) PMID:26932671; 3 more
- Smarcad1: (TS20, RNA in situ) PMID:1489724; (TS16, RNA in situ) PMID:1489724; 1 more
- Adm: (TS19, immunohistochemistry) PMID:9724050
- Hspg2: (TS17, immunohistochemistry) PMID:9337134; (TS17, immunohistochemistry) PMID:12142349
- Hey2: (TS17, RNA in situ) PMID:27166947; (TS20, RNA in situ) PMID:20619341; 2 more
- Canx (calnexin): (TS28, immunohistochemistry) PMID:17456771
- Uri1: (TS23, immunohistochemistry) PMID:9878255
- Tnni2: (TS28, RT-PCR) PMID:27166947
- Zfpm2: (TS19, RNA in situ) PMID:10330188; (TS15, RNA in situ) PMID:9927674
- Dlg1: (TS13, knock-in reporter) PMID:11238884
- Ctnna3: (TS17, immunohistochemistry) PMID:21680756
- Tuba8: (TS28, immunohistochemistry) PMID:28388629
- Ace2 (angiotensin converting enzyme 2): (TS24, immunohistochemistry) PMID:22289845; (TS26, immunohistochemistry) PMID:22289845
- Itgb1: (TS28, immunohistochemistry) PMID:23266827; (TS15, immunohistochemistry) PMID:37492967
- Dst: (TS22, RNA in situ) PMID:11514586
- Rala: (TS17, RNA in situ) PMID:11025226; (TS19, RNA in situ) PMID:11025226; 4 more
- Pald1 (phosphatase domain containing, paladin 1): (TS22, knock-in reporter) PMID:22354871; (TS28, knock-in reporter) PMID:22354871
- Ptpn23: (TS24, knock-in reporter) PMID:19378249
- Birc5: (TS17, immunohistochemistry) PMID:18332262
- Sfrp1: (TS13, immunohistochemistry) PMID:10640709; (TS13, RNA in situ) PMID:10640709; 1 more
- Adam19: (TS19, RNA in situ) PMID:14975714
- Myoz2: (TS20, RNA in situ) PMID:11114196; (TS23, RNA in situ) PMID:11114196
- Mir1a-2 (microRNA 1a-2): (TS28, RNA in situ) PMID:21643937; (TS22, RNA in situ) PMID:21643937
- Col6a3: (TS19, RNA in situ) PMID:9520112; (TS21, immunohistochemistry) PMID:9520112
- Adamtsl2: (TS25, immunohistochemistry) PMID:17509843
- Srf: (TS15, immunohistochemistry) PMID:20139090; (TS13, immunohistochemistry) PMID:9799237
- Ldb3: (TS23, RNA in situ) PMID:17904117; (TS15, RNA in situ) PMID:10391924; 2 more
- Cryab (crystallin, alpha B): (TS13, RNA in situ) PMID:8989522
- Tcf21: (TS20, RNA in situ) PMID:9545521
- Bmp7: (TS15, RNA in situ) PMID:7605753; (TS17, RNA in situ) PMID:19393343; 4 more
- Baalc: (TS28, immunohistochemistry) PMID:15749074
- Mir125b-1: (TS22, RNA in situ) PMID:21643937
- Cdkn1c: (TS20, immunohistochemistry) PMID:17517131
- Gdi2: (TS24, RNA in situ) PMID:7543319
- Gsc: (TS17, RNA in situ) PMID:10330498
- Ralb: (TS21, RNA in situ) PMID:11025226; (TS20, RNA in situ) PMID:11025226; 3 more
- Htra1: (TS26, immunohistochemistry) PMID:15557215; (TS27, immunohistochemistry) PMID:15557215
- Akt1: (TS22, RNA in situ) PMID:9620559
- Nbn: (TS20, RNA in situ) PMID:10915761
- Myog: (TS27, immunohistochemistry) PMID:17192267
- Shox2 (SHOX homeobox 2): (TS19, immunohistochemistry) PMID:39389973
- Nid2: (TS22, RNA in situ) PMID:12243745
- Hand2os1: (TS28, RT-PCR) PMID:31273086
- Htr2b: (TS16, immunohistochemistry) PMID:10978843; (TS13, RNA in situ) PMID:7920184; 2 more
- Fhl1: (TS22, RNA in situ) PMID:10906474
- Rras2: (TS28, knock-in reporter) PMID:22535521
- Has2: (TS12, RNA in situ) PMID:16458617; (TS15, RNA in situ) PMID:10930438; 1 more
- Crebbp: (TS19, immunohistochemistry) PMID:19272189; (TS27, immunohistochemistry) PMID:19272189; 3 more
- Desi2: (TS26, immunohistochemistry) PMID:23567336
- Tmsb4x: (TS19, immunohistochemistry) PMID:15565145; (TS15, RNA in situ) PMID:8634336; 2 more
- Ar: (TS20, immunohistochemistry) PMID:28806941; (TS22, immunohistochemistry) PMID:28806941; 4 more
- Pkd2: (TS15, immunohistochemistry) PMID:10409293; (TS17, immunohistochemistry) PMID:10409293; 2 more
- Lama2: (TS22, RNA in situ) PMID:8719886; (TS25, RNA in situ) PMID:8719886
- Ccn4 (cellular communication network factor 4): (TS20, RNA in situ) PMID:15331410
- Dtna: (TS21, immunohistochemistry) PMID:15261837
- Myom3: (TS28, RT-PCR) PMID:27166947
- Foxc1: (TS17, immunohistochemistry) PMID:38580085; (TS19, immunohistochemistry) PMID:38580085
- Trim72: (TS28, immunohistochemistry) PMID:20139895
- Rspo3: (TS22, RNA in situ) PMID:29859889
- Trpv1: (TS28, immunohistochemistry) PMID:16142452
- Cited1 (Cbp/p300-interacting transactivator with Glu/Asp-rich carboxy-terminal domain 1): (TS15, RNA in situ) PMID:19661464; (TS12, RNA in situ) PMID:9533950
- Myl7: (TS19, immunohistochemistry) PMID:22826212; (TS19, immunohistochemistry) PMID:20658695; 14 more
- Lum: (TS22, immunohistochemistry) PMID:24272803; (TS17, immunohistochemistry) PMID:24272803
- Nppa: (TS13, RNA in situ) PMID:2962900; (TS14, RNA in situ) PMID:25336743; 2 more
- Tnni3: (TS21, immunohistochemistry) PMID:24623077; (TS23, immunohistochemistry) PMID:24623077; 18 more
- Tbx20: (TS14, RNA in situ) PMID:14550786; (TS17, RNA in situ) PMID:14550786; 3 more
- Mmachc: (TS19, RNA in situ) PMID:21536470
- Kmt2d: (TS20, immunohistochemistry) PMID:26932671
- Ppp2r3a: (TS28, immunohistochemistry) PMID:18715506
- Matr3: (TS21, knock-in reporter) PMID:25574029; (TS19, knock-in reporter) PMID:25574029; 1 more
- Jarid2: (TS25, immunohistochemistry) PMID:22110129
- Chd4: (TS28, immunohistochemistry) PMID:27166947
- Tdg: (TS22, RNA in situ) PMID:9794235
- Mcc: (TS14, RNA in situ) PMID:22016184; (TS15, RNA in situ) PMID:22016184; 4 more
- Cdkn2a: (TS28, immunohistochemistry) PMID:35159350; (TS27, immunohistochemistry) PMID:35159350; 5 more
- Adamts9: (TS19, RNA in situ) PMID:15939373
- Tnni1: (TS28, RT-PCR) PMID:27166947
- Igf1: (TS19, RNA in situ) PMID:17229811
- Cxcl12: (TS28, immunohistochemistry) PMID:18648536
- Alcam (activated leukocyte cell adhesion molecule): (TS17, immunohistochemistry) PMID:17409743; (TS13, immunohistochemistry) PMID:17409743
- Pvalb: (TS28, RT-PCR) PMID:27166947
- Limk2: (TS28, immunohistochemistry) PMID:16399995
- Smyd1: (TS15, RNA in situ) PMID:25336743; (TS28, immunohistochemistry) PMID:33869215; 1 more
- Col8a1: (TS19, immunohistochemistry) PMID:1847345; (TS20, immunohistochemistry) PMID:1847345; 1 more
- Col2a1: (TS15, RNA in situ) PMID:1879363; (TS15, RNA in situ) PMID:14745959; 2 more
- Ndrg2: (TS28, immunohistochemistry) PMID:16520977; (TS25, immunohistochemistry) PMID:16520977; 1 more
- Vbp1: (TS23, RNA in situ) PMID:9931330
- Gata6os: (TS24, RNA in situ) PMID:24939938; (TS28, RNA in situ) PMID:24939938
- Ppp1r14a: (TS25, immunohistochemistry) PMID:19437030; (TS17, immunohistochemistry) PMID:19437030
- Fgf8: (TS14, RNA in situ) PMID:7583127
- Col6a1: (TS21, immunohistochemistry) PMID:9520112; (TS19, RNA in situ) PMID:9520112
- Mapk7: (TS15, RNA in situ) PMID:12093914
- Cav3: (TS28, immunohistochemistry) PMID:20139895
- Kcnh2: (TS20, RNA in situ) PMID:11557234; (TS26, RNA in situ) PMID:11557234
- Mki67: (TS20, immunohistochemistry) PMID:33913477; (TS28, immunohistochemistry) PMID:39163918; 6 more
- Mybph: (TS28, RT-PCR) PMID:27166947
- Hexim1: (TS21, immunohistochemistry) PMID:18079413; (TS25, immunohistochemistry) PMID:17459355
- Mhrt: (TS20, RNA in situ) PMID:25119045; (TS28, RNA in situ) PMID:25119045
- Sall4: (TS19, knock-in reporter) PMID:16790473
- Bgn: (TS17, immunohistochemistry) PMID:24272803; (TS22, immunohistochemistry) PMID:24272803
- Slc2a4: (TS28, immunohistochemistry) PMID:17418107
- B3galt2: (TS28, knock-in reporter)
- Tnfaip2: (TS25, RNA in situ) PMID:8106408; (TS26, RNA in situ) PMID:8106408; 8 more
- Gja4: (TS20, immunohistochemistry) PMID:10842360
- Hspb7: (TS27, western) PMID:28827800; (TS28, immunohistochemistry) PMID:28827800; 6 more
- Map3k3 (mitogen-activated protein kinase kinase kinase 3): (TS20, immunohistochemistry) PMID:19008476; (TS15, immunohistochemistry) PMID:19008476; 2 more
- Cacnb4: (TS20, immunohistochemistry) PMID:15108317; (TS15, immunohistochemistry) PMID:15108317
- Tnnc2: (TS28, RT-PCR) PMID:27166947
- Hacd1: (TS13, RNA in situ) PMID:10644438; (TS21, RNA in situ) PMID:10644438
- Nkx2-5: (TS23, RNA in situ) PMID:23314057; (TS14, RNA in situ) PMID:11245568; 35 more
- Scn1b: (TS25, immunohistochemistry) PMID:15721864; (TS17, immunohistochemistry) PMID:15721864
- Tmod1 (tropomodulin 1): (TS13, immunohistochemistry) PMID:24500875; (TS15, RNA in situ) PMID:7851652; 5 more
- Nrm (nurim (nuclear envelope membrane protein)): (TS28, immunohistochemistry) PMID:28600179; (TS26, immunohistochemistry) PMID:28600179

Structure: cardiac muscle tissue
Identifier: EMAPA:32688
Parent terms: is a striated muscle tissue; part of heart
Child terms with annotated genes: primitive heart tube cardiac muscle (12); common atrial chamber cardiac muscle (53); primitive ventricle cardiac muscle (121); atrium cardiac muscle (166); ventricle cardiac muscle (231); outflow tract cardiac muscle (34); bulbus cordis cardiac muscle (9); trabecular myocardium (31); compact myocardium (24); atrioventricular canal cardiac muscle (23); myocardium layer (53)
